Phenotype: decreased synaptic glutamate release
Species: Mus musculus
Database: Mouse Genome Informatics, Mammalian Phenotype annotations of single-gene genotypes
Description: reduced secretion across synapses of the major excitatory neurotransmitter of the central nervous system (CNS), which acts through both ligand gated ion channels (ionotropic receptors) and G protein-coupled (metabotropic) receptors
Identifier: MP:0004495
Synonyms: reduced synaptic glutamate release
Parent terms: is a decreased neurotransmitter release; is a abnormal synaptic glutamate release

Genes whose perturbation gives this phenotype (9):
- Slc17a8 (solute carrier family 17 (sodium-dependent inorganic phosphate cotransporter), member 8): Slc17a8<tm1Edw>/Slc17a8<tm1Edw> PMID:18215623
- Nrxn1 (neurexin I): Nrxn1<tm1Sud>/Nrxn1<tm1Sud> PMID:11741895
- Tafa5 (TAFA chemokine like family member 5): Tafa5<em1Yw>/Tafa5<em1Yw> PMID:32317715
- Gdi1 (GDP dissociation inhibitor 1): Gdi1<tm1Toni>/Y PMID:18829665
- Snap25 (synaptosomal-associated protein 25): Snap25<Bdr>/Snap25<+> PMID:17283335
- Mapk8ip2 (mitogen-activated protein kinase 8 interacting protein 2): Mapk8ip2<tm1.1Gol>/Mapk8ip2<tm1.1Gol> PMID:21048139
- Adgrl1 (adhesion G protein-coupled receptor L1): Adgrl1<tm1Sud>/Adgrl1<tm1Sud> PMID:11741895
- Sstr1 (somatostatin receptor 1): Sstr1<tm1Dric>/Sstr1<tm1Dric> PMID:17425570
- Nos1 (nitric oxide synthase 1, neuronal): Nos1<tm1Plh>/Nos1<tm1Plh> PMID:9692709
